Organism: Bos taurus
Source: Gene Ontology annotations
Aspect: molecular function
Evidence codes: IBA biological aspect of ancestor; IEA electronic annotation

Genes annotated directly (4):
- RPLP1 (ribosomal protein lateral stalk subunit P1): enables, IBA
- UHMK1 (U2AF homology motif kinase 1): enables, IBA; IEA
- PQBP1 (polyglutamine binding protein 1): enables, IBA
- SECISBP2L (SECIS binding protein 2 like): enables, IBA

Genes annotated directly: enables, IEA (16):
IFIH1, CKAP5, PES1, WDR12, PRMT7, BOP1, EEFSEC, FXR1, MDM2, DDX5, TIMM50, PRMT5, PHF6, PRPF31, ZNF593, SRP54

Further genes annotated to more specific terms (95):
- SNRPB
- MCTS1 (MCTS1 re-initiation and release factor)
- NAA10 (N-alpha-acetyltransferase 10, NatA catalytic subunit)
- YTHDF3 (YTH N6-methyladenosine RNA binding protein F3)
- NAA16 (N-alpha-acetyltransferase 16, NatA auxiliary subunit)
- DERL1 (derlin 1)
- A0AAA9RYL9
- DAPL1 (death associated protein like 1)
- IFRD2 (interferon related developmental regulator 2)
- SND1 (staphylococcal nuclease and tudor domain containing 1)
- PTCD3 (pentatricopeptide repeat domain 3)
- DERL3 (derlin 3)
- TMEM147 (transmembrane protein 147)
- TMCO1 (transmembrane and coiled-coil domains 1)
- EIF5A2 (eukaryotic translation initiation factor 5A2)
- SRP68 (signal recognition particle 68)
- GTPBP4 (GTP binding protein 4)
- LETMD1 (LETM1 domain containing 1)
- IGHMBP2 (immunoglobulin mu DNA binding protein 2)
- ZNF622 (zinc finger protein 622)
- PYM1 (PYM homolog 1, exon junction complex associated factor)
- EIF3K (eukaryotic translation initiation factor 3 subunit K)
- EIF6 (eukaryotic translation initiation factor 6)
- LETM2 (leucine zipper and EF-hand containing transmembrane protein 2)
- ZNF574 (zinc finger protein 574)
- NAA15 (N-alpha-acetyltransferase 15, NatA auxiliary subunit)
- ERAL1 (Era like 12S mitochondrial rRNA chaperone 1)
- LOC515570 (BOS complex subunit NOMO1)
- DHX29 (DExH-box helicase 29)
- MAP3K20 (mitogen-activated protein kinase kinase kinase 20)
- YTHDF1 (YTH N6-methyladenosine RNA binding protein F1)
- EIF2S1 (eukaryotic translation initiation factor 2 subunit alpha)
- C1QBP (complement C1q binding protein)
- EIF1 (eukaryotic translation initiation factor 1)
- LOC100298830 (putative GTP-binding protein 6)
- SRP72 (signal recognition particle 72)
- SEC61A1 (SEC61 translocon subunit alpha 1)
- CINP (cyclin dependent kinase 2 interacting protein)
- MRRF (mitochondrial ribosome recycling factor)
- TACO1 (translational activator of cytochrome c oxidase I)
- METTL17 (methyltransferase like 17)
- NMD3 (NMD3 ribosome export adaptor)
- SRP19 (signal recognition particle 19)
- SEC61G (SEC61 translocon subunit gamma)
- USP16 (ubiquitin specific peptidase 16)
- CPSF6 (cleavage and polyadenylation specific factor 6)
- RBFA (ribosome binding factor A)
- TMEM223 (transmembrane protein 223)
- PELO (pelota mRNA surveillance and ribosome rescue factor)
- MTRFR (mitochondrial translation release factor in rescue)
- NME1 (non-metastatic cells 1, protein (NM23A) expressed in)
- DHX9 (DExH-box helicase 9)
- MALSU1 (mitochondrial assembly of ribosomal large subunit 1)
- MTOR (mechanistic target of rapamycin kinase)
- TMA16 (translation machinery associated 16 homolog)
- SEC61A2 (SEC61 translocon subunit alpha 2)
- SNRPN
- UNG (uracil DNA glycosylase)
- NOPCHAP1 (NOP protein chaperone 1)
- EEF2 (eukaryotic translation elongation factor 2)
- STRAP (serine/threonine kinase receptor associated protein)
- SBDS (SBDS ribosome maturation factor)
- GEMIN5 (gem nuclear organelle associated protein 5)
- SLFN14 (schlafen family member 14)
- UQCC5 (ubiquinol-cytochrome c reductase complex assembly factor 5)
- AFG2B (AFG2 AAA ATPase homolog B)
- MPV17L2 (MPV17 mitochondrial inner membrane protein like 2)
- SHFL (shiftless antiviral inhibitor of ribosomal frameshifting)
- MTIF3 (mitochondrial translational initiation factor 3)
- LTN1 (listerin E3 ubiquitin protein ligase 1)
- DENR (density regulated re-initiation and release factor)
- OXA1L (OXA1L mitochondrial inner membrane protein)
- LARP1
- EIF2A (eukaryotic translation initiation factor 2A)
- NDUFAB1 (NADH:ubiquinone oxidoreductase subunit AB1)
- CCDC47 (coiled-coil domain containing 47)
- LETM1 (leucine zipper and EF-hand containing transmembrane protein 1)
- GUF1 (GTP binding elongation factor GUF1)
- SRPRA (SRP receptor subunit alpha)
- XPO5 (exportin 5)
- DERL2 (derlin 2)
- EIF5A (eukaryotic translation initiation factor 5A)
- DAP (death associated protein)
- HSPA5 (heat shock protein family A (Hsp70) member 5)
- ZNF598 (zinc finger protein 598, E3 ubiquitin ligase)
- DNAJC2 (DnaJ heat shock protein family (Hsp40) member C2)
- A0AAF6DM04
- CSDE1 (cold shock domain containing E1)
- OLA1 (Obg like ATPase 1)
- BAG6 (BAG cochaperone 6)
- G3BP1 (G3BP stress granule assembly factor 1)
- ZC3H12A (zinc finger CCCH-type containing 12A)
- MTIF2 (mitochondrial translational initiation factor 2)
- RACK1 (receptor for activated C kinase 1)
- NEMF (nuclear export mediator factor)

GO term: ribonucleoprotein complex binding
Binding to a complex of RNA and protein.
Identifier: GO:0043021
Synonyms: protein-RNA complex binding; ribonucleoprotein binding; RNP binding
Parent terms: is a protein-containing complex binding
Child terms with annotated genes: signal recognition particle binding (6); snoRNP binding (1); ribosome binding (79); snRNP binding (4); RISC complex binding (4); preribosome binding (6)
